Organism: Mus musculus
Source: Enrichr library MGI Mammalian Phenotype Level 4 2024
Set type: genes associated with a phenotype
Resource: http://www.informatics.jax.org/

Genes (18):
Acadsb Apmap Myom2 Tex2 ZNF597 Taco1 Chic2 Sema3f Rab10 Bcar3 Tfap2b Frem2 Ahsg Abhd11 Ube3b Cubn Sag Cpap

Set: Iris Synechia MP:0004222
